GO term: ventricular cardiac muscle cell membrane repolarization
Species: Rattus norvegicus
Database: Gene Ontology annotations
Description: The process in which ions are transported across the plasma membrane of a ventricular cardiac muscle cell such that the membrane potential changes in the repolarizing direction, toward the steady state potential. For example, the repolarization during an action potential is from a positive membrane potential towards a negative resting potential.
Identifier: GO:0099625
Parent terms: is a cardiac muscle cell membrane repolarization
Child terms with annotated genes: membrane repolarization during ventricular cardiac muscle cell action potential (11)
Aspect: biological process
Evidence codes: ISO sequence orthology

Genes annotated directly (1):
- Kcnd3 (potassium voltage-gated channel subfamily D member 3): involved in, ISO

Further genes annotated to more specific terms (10):
Kcne5 Kcnh2 Dlg1 Kcne3 Kcne1 Kcnj8 Kcne4 Kcnq1 Scn2b Kcne2
